GO term: peptidoglycan transport
Species: Xenopus laevis
Database: Gene Ontology annotations
Description: The directed movement of peptidoglycans, a class of glycoconjugates found in bacterial cell walls, into, out of or within a cell, or between cells, by means of some agent such as a transporter or pore.
Identifier: GO:0015835
Synonyms: murein transport
Parent terms: is a nitrogen compound transport; is a carbohydrate derivative transport
Aspect: biological process
Evidence codes: ISS sequence or structural similarity

Genes annotated directly (1):
- slc15a4.L (solute carrier family 15 member 4 L homeolog): acts upstream of or within, ISS
